# female sex differentiation (GO:0046660)

Organism: Drosophila melanogaster
Source: FlyEnrichr library GO Biological Process GeneRIF
Set type: genes linked to the term through PubMed papers that mention both

Genes (10):
chinmo, gl, mir-125, mir-980, N, Piezo, Rbfox1, tra, Wnt4, Wnt6
